vertebrate eye-specific patterning (GO:0150064)
Mus musculus, miEAA, GO Annotations indirect mature

microRNAs (6):
mmu-miR-342-3p, mmu-miR-3473c, mmu-miR-343, mmu-miR-207, mmu-miR-17-5p, mmu-miR-377-3p
